# cellular senescence

Organism: Mus musculus
Source: Gene Ontology annotations
Aspect: biological process
Evidence codes: IBA biological aspect of ancestor; IDA direct assay; IEA electronic annotation; IGI genetic interaction; IMP mutant phenotype; ISO sequence orthology; ISS sequence or structural similarity

A cell aging process stimulated in response to cellular stress, whereby normal cells lose the ability to divide through irreversible cell cycle arrest.

Genes annotated directly (40):
- Brca2 (breast cancer 2, early onset): acts upstream of or within, IMP PMID:9699678
- Calr (calreticulin): involved in, IMP PMID:14726956; IEA; ISO
- Cav1 (caveolin 1, caveolae protein): involved in, ISO
- Cdkn1a (cyclin dependent kinase inhibitor 1A): acts upstream of, ISO | acts upstream of or within, IGI with Cdkn2a (occurs in epidermis) PMID:11551927 | involved in, IEA; ISO
- Cdkn2a (cyclin dependent kinase inhibitor 2A): acts upstream of or within, IGI with Cdkn1a (occurs in epidermis) PMID:11551927; IDA PMID:11748239; IMP PMID:21911473; IDA (occurs in osteoblast) PMID:22729085 | involved in, ISO; IEA
- Comp (cartilage oligomeric matrix protein): acts upstream of or within, IMP (occurs in vascular associated smooth muscle cell) PMID:27498005
- Dnaja3 (DnaJ heat shock protein family (Hsp40) member A3): acts upstream of or within, IDA PMID:15572682
- Ecrg4 (ECRG4 augurin precursor): acts upstream of or within, IDA PMID:20404145 | involved in, IBA
- Fbxo4 (F-box protein 4): acts upstream of or within, IMP PMID:21911473
- Gins3 (GINS complex subunit 3): acts upstream of or within, IMP PMID:35603789
- Hras (Hras proto-oncogene, GTPase): acts upstream of or within, IDA PMID:12878730; IDA PMID:15572682 | involved in, IBA; IEA; ISO
- Htt (huntingtin): acts upstream of or within, IMP PMID:16403806
- Id2 (inhibitor of DNA binding 2): involved in, IMP PMID:18474814
- Kat6a (K(lysine) acetyltransferase 6A): involved in, ISS; ISO
- Lmna (lamin A): acts upstream of or within positive effect, ISS
- Mif (macrophage migration inhibitory factor (glycosylation-inhibiting factor)): acts upstream of or within, IMP PMID:12878730
- Mirlet7d (microRNA let7d): acts upstream of or within, IDA PMID:25751060
- Mirlet7f-1 (microRNA let7f-1): acts upstream of or within, IDA PMID:25751060
- Mirlet7f-2 (microRNA let7f-2): acts upstream of or within, IDA PMID:25751060
- Mirlet7g (microRNA let7g): acts upstream of or within, IDA PMID:25751060
- Mnt (max binding protein): acts upstream of or within, IMP PMID:12970171
- Ndufs6 (NADH:ubiquinone oxidoreductase core subunit S6): acts upstream of or within, IDA PMID:33323934; IDA (occurs in mesenchymal stem cell) PMID:33323934; IMP PMID:33323934; IMP (occurs in mesenchymal stem cell) PMID:33323934
- Npm1 (nucleophosmin 1): involved in, ISS; IEA
- Nsmce2 (NSE2/MMS21 homolog, SMC5-SMC6 complex SUMO ligase): involved in, ISS; IEA; ISO
- Nup62 (nucleoporin 62): acts upstream of or within, IDA PMID:15572682
- Pml (promyelocytic leukemia): involved in, ISS; IEA; ISO
- Pot1b (protection of telomeres 1B): acts upstream of or within, IDA PMID:17053789; IGI with Trp53 PMID:17053789
- Prelp (proline arginine-rich end leucine-rich repeat): acts upstream of or within, IDA PMID:15572682
- Prmt6 (protein arginine N-methyltransferase 6): acts upstream of or within, IMP PMID:22904064
- Slc39a13 (solute carrier family 39 (metal ion transporter), member 13): acts upstream of or within, IMP PMID:39765234
- Smc5 (structural maintenance of chromosomes 5): involved in, ISS; ISO
- Smc6 (structural maintenance of chromosomes 6): involved in, ISS; IEA; ISO
- Tbx2 (T-box 2): acts upstream of or within, IDA PMID:11748239 | involved in, ISS; IEA; ISO
- Tbx3 (T-box 3): acts upstream of or within, IDA PMID:11748239 | involved in, ISS; IEA; ISO
- Top2b (topoisomerase (DNA) II beta): involved in, IEA
- Trp53 (transformation related protein 53): involved in, ISS; IEA
- Trp63 (transformation related protein 63): acts upstream of or within, IMP (occurs in keratinocyte; occurs in epidermis) PMID:16107615
- Wrn (Werner syndrome RecQ like helicase): involved in, IEA
- Zfp217 (zinc finger protein 217): acts upstream of or within, ISO
- Zmiz1 (zinc finger, MIZ-type containing 1): acts upstream of or within, IDA PMID:15572682

Genes annotated directly: involved in, IEA; ISO (4):
Prkcd, Srf, Opa1, Map2k1

Further genes annotated to more specific terms (9):
- Bmal1 (basic helix-loop-helix ARNT like 1)
- Hmga1 (high mobility group AT-hook 1)
- Hmga2 (high mobility group AT-hook 2)
- Mapk14 (mitogen-activated protein kinase 14)
- Mapkapk5 (MAP kinase-activated protein kinase 5)
- Pla2r1 (phospholipase A2 receptor 1)
- Sirt1 (sirtuin 1)
- Spi1 (Spi-1 proto-oncogene)
- Wnt16 (WNT family member 16)

Identifier: GO:0090398
Parent terms: is a cellular process; part of cellular response to stress
Child terms with annotated genes: stress-induced premature senescence (7); oncogene-induced cell senescence (7)
